# endonuclease activity

Organism: Gallus gallus
Source: Gene Ontology annotations
Aspect: molecular function
Evidence codes: IBA biological aspect of ancestor; IEA electronic annotation; ISS sequence or structural similarity

Catalysis of the cleavage of ester linkages within nucleic acids by creating internal breaks.

Genes annotated directly (3):
- DIS3 (DIS3 homolog, exosome endoribonuclease and 3'-5' exoribonuclease): enables, IBA; IEA
- N4BP2 (NEDD4 binding protein 2): enables, IBA; IEA
- RAG1 (recombination activating 1): enables, IEA; ISS

Genes annotated directly: enables, IEA (92):
- A0A3Q2U0F1
- A0A3Q2UC66
- A0A3Q2UIC2
- A0A3Q2UPW6
- A0A3Q3A7P9
- A0A8V0WZG9
- A0A8V0X0A7
- A0A8V0X712
- A0A8V0X900
- A0A8V0X9I4
- A0A8V0XBZ3
- A0A8V0XDV3
- A0A8V0XFW7
- A0A8V0XIR6
- A0A8V0XM72
- A0A8V0XRP6
- A0A8V0XSC3
- A0A8V0XSX5
- A0A8V0XT67
- A0A8V0XUB8
- A0A8V0XUQ8
- A0A8V0XVL7
- A0A8V0XW86
- A0A8V0XZV9
- A0A8V0Y419
- A0A8V0Y547
- A0A8V0Y5Q5
- A0A8V0Y6P3
- A0A8V0Y8C3
- A0A8V0Y8W2
- A0A8V0Y9X3
- A0A8V0YA94
- A0A8V0YAC2
- A0A8V0YBF1
- A0A8V0YBS6
- A0A8V0YBT5
- A0A8V0YBU9
- A0A8V0YBX1
- A0A8V0YC97
- A0A8V0YDQ5
- A0A8V0YE32
- A0A8V0YEQ8
- A0A8V0YER3
- A0A8V0YET1
- A0A8V0YEU7
- A0A8V0YEY6
- A0A8V0YG67
- A0A8V0YGL4
- A0A8V0YHB8
- A0A8V0YHQ2
- A0A8V0YIQ4
- A0A8V0YIS7
- A0A8V0YIX1
- A0A8V0YJC3
- A0A8V0YK31
- A0A8V0YK73
- A0A8V0YL38
- A0A8V0YLS2
- A0A8V0YLT9
- A0A8V0YLW0
- A0A8V0YLZ0
- A0A8V0YN99
- A0A8V0YNI9
- A0A8V0YNX5
- A0A8V0YQY6
- A0A8V0ZP17
- A0A8V0ZUX4
- A0A8V0ZV91
- A0A8V1A9M9
- A0A8V1AAV0
- A0A8V1ABY7
- A0A8V1AI46
- DNASE1L3 (deoxyribonuclease 1 like 3)
- ENDOG (endonuclease G)
- ENDOV (endonuclease V)
- ERCC5 (ERCC excision repair 5, endonuclease)
- ERN1 (endoplasmic reticulum to nucleus signaling 1)
- ERN2 (endoplasmic reticulum to nucleus signaling 2)
- EXOG (exo/endonuclease G)
- LAS1L (LAS1 like, ribosome biogenesis factor)
- LOC107052718 (endogenous retrovirus group K member 11 Pol protein)
- LOC107055329 (endogenous retrovirus group K member 18 Pol protein-like)
- LOC112530482 (uncharacterized LOC112530482)
- LOC121107320 (endogenous retrovirus group K member 10 Gag polyprotein-like)
- LOC121109412 (endogenous retrovirus group K member 25 Pol protein-like)
- LOC124417894 (uncharacterized LOC124417894)
- LOC770705 (envelope glycoprotein gp95-like)
- MRE11 (MRE11 homolog, double strand break repair nuclease)
- REXO4 (REX4 homolog, 3'-5' exonuclease)
- RNASEH1 (ribonuclease H1)
- SMG6 (SMG6 nonsense mediated mRNA decay factor)
- ZRANB3 (zinc finger RANBP2-type containing 3)

Further genes annotated to more specific terms (90):
- NTHL1 (nth like DNA glycosylase 1)
- RNASEK (ribonuclease K)
- DNASE1L2 (deoxyribonuclease 1 like 2)
- DNA2 (DNA replication helicase/nuclease 2)
- ZC3H12A (zinc finger CCCH-type containing 12A)
- PMS1 (PMS1 homolog 1, mismatch repair system component)
- A0A8V0Y9Z3
- RPP25 (ribonuclease P/MRP subunit p25)
- AGO4 (argonaute 4, RISC catalytic component)
- RNASET2 (ribonuclease T2)
- RBBP8 (RB binding protein 8, endonuclease)
- A0A8V0Z880
- A0A8V0XJ57
- XRCC3 (X-ray repair cross complementing 3)
- POP4 (POP4 homolog, ribonuclease P/MRP subunit)
- PLD6 (phospholipase D family member 6)
- A0A8V1A2Z1
- LOC121108214 (uncharacterized LOC121108214)
- EME2 (essential meiotic structure-specific endonuclease subunit 2)
- PRORP (protein only RNase P catalytic subunit)
- A0A8V0ZIJ1
- SWT1 (SWT1, RNA endoribonuclease homolog)
- XRCC6 (X-ray repair cross complementing 6)
- A0A8V0X4S9
- GEN1 (GEN1, Holliday junction 5' flap endonuclease)
- DROSHA (drosha ribonuclease III)
- A0A8V0XUS9
- A0A8V0YKF4
- DNASE1 (deoxyribonuclease 1)
- OGG1 (8-oxoguanine DNA glycosylase)
- PIWIL1 (piwi like RNA-mediated gene silencing 1)
- ENDOUL (endonuclease, poly(U) specific)
- A0A8V0XNF0
- TSNAX (translin associated factor X)
- A0A8V0YA78
- A0A8V0Y0T7
- A0A8V0YFA1
- LOC121110417 (uncharacterized LOC121110417)
- ASTE1 (asteroid homolog 1)
- RAD51C (RAD51 paralog C)
- XRCC5 (X-ray repair cross complementing 5)
- TATDN1 (TatD DNase domain containing 1)
- TSEN2 (tRNA splicing endonuclease subunit 2)
- SPO11 (SPO11, initiator of meiotic double stranded breaks)
- ENDOU (endonuclease, poly(U) specific)
- FEN1 (flap structure-specific endonuclease 1)
- DFFB (DNA fragmentation factor subunit beta)
- CPSF3 (cleavage and polyadenylation specific factor 3)
- FAN1 (FANCD2/FANCI-associated nuclease 1)
- POP1 (POP1 homolog, ribonuclease P/MRP subunit)
- ZC3H12C (zinc finger CCCH-type containing 12C)
- A0A8V0YKI3
- A0A8V0YQW0
- AGO3 (argonaute 3, RISC catalytic component)
- INTS11 (integrator complex subunit 11)
- NOB1 (NIN1/PSMD8 binding protein 1 homolog)
- POLB (DNA polymerase beta)
- ANKZF1 (ankyrin repeat and zinc finger domain containing 1)
- ALKBH1 (alkB homolog 1, histone H2A dioxygenase)
- FASTKD5 (FAST kinase domains 5)
- RPP38 (ribonuclease P/MRP subunit p38)
- A0A8V0YHQ8
- RAD50 (RAD50 double strand break repair protein)
- RPS3 (ribosomal protein S3)
- DICER1 (dicer 1, ribonuclease III)
- APLF (aprataxin and PNKP like factor)
- ZC3H12B (zinc finger CCCH-type containing 12B)
- RNase_MRP
- DCLRE1C (DNA cross-link repair 1C)
- RNaseP_nuc
- NEIL3 (nei like DNA glycosylase 3)
- A0A8V0XJ92
- A0A8V0Y990
- NEIL2 (nei like DNA glycosylase 2)
- ERCC4 (ERCC excision repair 4, endonuclease catalytic subunit)
- MGME1 (mitochondrial genome maintenance exonuclease 1)
- NUDT12 (nudix hydrolase 12)
- DNASE2B (deoxyribonuclease 2 beta)
- EME1 (essential meiotic structure-specific endonuclease 1)
- NEIL1 (nei like DNA glycosylase 1)
- LACTB2 (lactamase beta 2)
- MRPL44 (mitochondrial ribosomal protein L44)
- DBR1 (debranching RNA lariats 1)
- A0A8V0X8N3
- AGO2 (argonaute 2, RISC catalytic component)
- LOC424727 (structure-specific endonuclease subunit SLX1-like)
- EXO1 (exonuclease 1)
- PMS2 (PMS1 homolog 2, mismatch repair system component)
- ZC3H12D (zinc finger CCCH-type containing 12D)
- ELAC2 (elaC ribonuclease Z 2)

Identifier: GO:0004519
Parent terms: is a nuclease activity
Child terms with annotated genes: DNA endonuclease activity (46); RNA endonuclease activity (136)
